Organism: Rattus norvegicus
Source: miEAA, miRWalk GO mature

microRNAs (1):
- rno-miR-494-3p

microRNA set: GO0048644 muscle organ morphogenesis
